Set: tail ganglion(WBbt:0006977)
Species: Caenorhabditis elegans
Database: WormEnrichr library Anatomic Associations WormBase 2018
Set type: genes associated with an anatomical structure

Genes (35):
acy-1, arrd-17, clh-2, dgn-1, drn-1, egl-44, exc-7, gei-8, gly-12, gly-13, kal-1, kcnl-2, kgb-1, mau-2, nep-21, nhr-50, nhr-84, nhx-5, pges-2, pkc-2, pmk-2, rhgf-1, ric-19, sam-10, seb-3,
sel-2, shn-1, sir-2.1, spas-1, sta-1, unc-119, unc-53, unc-63, unc-69, unc-77
